Gene list: Aplastic anemia
Species: Homo sapiens
Database: Enrichr library Rare Diseases AutoRIF ARCHS4 Predictions
Set type: genes associated with a disease
Resource: https://amp.pharm.mssm.edu/geneshot/

Genes (200):
HDAC1 KIF22 BTF3 FBXO5 TACC3 NFKBIE PRMT2IP MCM3 SNRPA RRM2 ARPC1B EEF1A1 PTPN6 CDC6 RPS5 NRROS DOCK2 LSP1 RIN3 AK2 TALDO1 RPL27 NME2 NUP153 RHOG
CD53 PCNA HMGB2 RPS23 MYBL2 ARHGAP30 CSK AURKB RPL14 STAT5A CORO1A RPS3 LMNB1 PARVG NUSAP1 IMPDH2 TYMS SMC4 FBL RPL26 NCAPG BUB1B PPIF MCM4 EEF1G
GINS2 RPL10A SNRPB DDX39A TRABD RPL4 TMC6 PLK4 WAS MCM10 RPS4X UBALD2 EIF3B MASTL RPL18 EEF1D NEMP1 DDX54 RPS11 SRSF2 DDX21 PRC1 MAP4K1 CDCA7 RPS6
RUNX3 ESPL1 RCC2 LGALS9 NCKAP1L GRK6 RPL12 RPS9 TYK2 RPL29 EIF3D SASH3 HAUS4 TMPO CCNA2 RPS6KA1 RPS17 SLC43A3 TTF2 E2F1 NFKB2 TCF19 INCENP ARHGAP11A MYO1G
PPP6R1 NCAPD2 LAPTM5 MCM5 PHF19 FANCI STXBP2 RPS10 NCAPH RAD51AP1 DNAJC9 PPAN CDCA5 DKC1 IKZF1 SPN EXO1 RPS7 CNPY3 DTL NUP210 PKMYT1 STK26 ARHGAP45 MTA2
RPL18A PTBP1 RAC2 FERMT3 DUT RPSA RAD54L LCP1 RFC3 GPSM3 TOPBP1 CENPU UNC13D MACROH2A1 KIF2C MCM2 RPL10 POLD1 GRK2 DHX37 RPL36 TRIM25 KIFC1 RPS18 RFWD3
NUP205 RPLP0 ALYREF DCAF15 RPS25 HNRNPF ORC1 ELF4 CDC45 FEN1 RPS2 DHFR HCLS1 POLA2 NOP14 RCC1 ANP32B RPL7A NCAPG2 IRF5 ATAD2 NOB1 TK1 RPL28 MCM7
PI4K2B LIG1 ARHGAP4 RPL32 SH3BP1 CYBA P2RY8 RRM1 RPLP2 SLBP CARMIL2 ZWINT PIK3CD UBA52 BTK PA2G4 NUP62 NUP188 SPAG5 CDT1 RASAL3 RELT RPL22 RPS15A CHAF1A
